Organism: Homo sapiens
Source: Gene Ontology annotations
Aspect: molecular function
Evidence codes: IBA biological aspect of ancestor; IDA direct assay; IEA electronic annotation

Genes annotated directly (2):
- TSEN34 (tRNA splicing endonuclease subunit 34): contributes to, IBA | enables, IEA
- TSEN2 (tRNA splicing endonuclease subunit 2): enables, IEA; IBA

Complexes and other annotated entities (1):
- tRNA-intron splicing endonuclease complex: enables, IDA PMID:34584079

GO term: tRNA-intron lyase activity
Catalysis of the reaction: pretRNA = a 3'-half-tRNA molecule with a 5'-OH end + a 5'-half-tRNA molecule with a 2',3'-cyclic phosphate end + an intron with a 2',3'-cyclic phosphate and a 5'-hydroxyl terminus.
Identifier: GO:0000213
Synonyms: tRNA-intron endonuclease activity; tRNA-intron endoribonuclease activity
Parent terms: is a RNA endonuclease activity; is a tRNA-specific ribonuclease activity; is a phosphorus-oxygen lyase activity
